MP:0001953 respiratory failure
Mus musculus, Enrichr library MGI Mammalian Phenotype 2017

Set type: genes associated with a phenotype

Genes (147):
- Abca3 (ATP-binding cassette, sub-family A member 3)
- Acan (aggrecan)
- Adam17 (a disintegrin and metallopeptidase domain 17)
- Adra2b (adrenergic receptor, alpha 2b)
- Atf2 (activating transcription factor 2)
- Atoh1 (atonal bHLH transcription factor 1)
- Atp1a2 (ATPase, Na+/K+ transporting, alpha 2 polypeptide)
- Atp2a1 (ATPase, Ca++ transporting, cardiac muscle, fast twitch 1)
- Bmper (BMP-binding endothelial regulator)
- Cacna1a (calcium channel, voltage-dependent, P/Q type, alpha 1A subunit)
- Cadps (Ca2+-dependent secretion activator)
- Caprin1 (cell cycle associated protein 1)
- Carm1 (coactivator-associated arginine methyltransferase 1)
- Ccn2 (cellular communication network factor 2)
- Cebpa (CCAAT/enhancer binding protein alpha)
- Celsr3 (cadherin, EGF LAG seven-pass G-type receptor 3)
- Clcn7 (chloride channel, voltage-sensitive 7)
- Clip3 (CAP-GLY domain containing linker protein 3)
- Clp1 (CLP1, cleavage and polyadenylation factor I subunit)
- Col11a1 (collagen, type XI, alpha 1)
- Col25a1 (collagen, type XXV, alpha 1)
- Col27a1 (collagen, type XXVII, alpha 1)
- Cpeb2 (cytoplasmic polyadenylation element binding protein 2)
- Cux1 (cut-like homeobox 1)
- Dbx1 (developing brain homeobox 1)
- Dhcr7 (7-dehydrocholesterol reductase)
- Dph1 (diphthamide biosynthesis 1)
- Ecel1 (endothelin converting enzyme-like 1)
- Egfr (epidermal growth factor receptor)
- Eif4e2 (eukaryotic translation initiation factor 4E member 2)
- Ep300 (E1A binding protein p300)
- Epas1 (endothelial PAS domain protein 1)
- Erbb2 (erb-b2 receptor tyrosine kinase 2)
- Erbb3 (erb-b2 receptor tyrosine kinase 3)
- Fbxo45 (F-box protein 45)
- Fendrr (Foxf1 adjacent non-coding developmental regulatory RNA)
- Fgf9 (fibroblast growth factor 9)
- Fgfr2 (fibroblast growth factor receptor 2)
- Flnc (filamin C, gamma)
- Foxc1 (forkhead box C1)
- Foxg1 (forkhead box G1)
- Foxm1 (forkhead box M1)
- Fst (follistatin)
- Glce (glucuronyl C5-epimerase)
- Gnb1 (guanine nucleotide binding protein (G protein), beta 1)
- Gskip (GSK3B interacting protein)
- Hat1 (histone aminotransferase 1)
- Hells (helicase, lymphoid specific)
- Hhip (Hedgehog-interacting protein)
- Hoxa1 (homeobox A1)
- Hspa5 (heat shock protein family A (Hsp70) member 5)
- Hspg2 (perlecan (heparan sulfate proteoglycan 2))
- Igf1 (insulin-like growth factor 1)
- Igf1r (insulin-like growth factor I receptor)
- Igf2r (insulin-like growth factor 2 receptor)
- Ihh (Indian hedgehog)
- Inpp5d (inositol polyphosphate-5-phosphatase D)
- Insm1 (insulinoma-associated 1)
- Isl2 (insulin related protein 2 (islet 2))
- Itgb4 (integrin beta 4)
- Jarid2 (jumonji and AT-rich interaction domain containing 2)
- Jmjd6 (jumonji domain containing 6)
- Elk3 (ETS transcription factor ELK3)
- Kif1b (kinesin family member 1B)
- Lgr5 (leucine rich repeat containing G protein coupled receptor 5)
- Tbx1 (T-box 1)
- Lmnb1 (lamin B1)
- Lmnb2 (lamin B2)
- Lrp2 (low density lipoprotein receptor-related protein 2)
- Lrp4 (low density lipoprotein receptor-related protein 4)
- Lyz1 (lysozyme 1)
- Madd (MAP-kinase activating death domain)
- Mafb (MAF bZIP transcription factor B)
- Mapk6 (mitogen-activated protein kinase 6)
- Mapk8ip3 (mitogen-activated protein kinase 8 interacting protein 3)
- Meg3 (maternally expressed 3)
- Met (met proto-oncogene, receptor tyrosine kinase)
- Mia3 (MIA SH3 domain ER export factor 3)
- Morf4l1 (mortality factor 4 like 1)
- Musk (muscle, skeletal, receptor tyrosine kinase)
- Mycn (Mycn proto-oncogene, bHLH transcription factor)
- Myf5 (myogenic factor 5)
- Mylpf (myosin light chain, phosphorylatable, fast skeletal muscle)
- Myog (myogenin)
- Ndst1 (N-deacetylase/N-sulfotransferase (heparan glucosaminyl) 1)
- Nell1 (NEL-like 1)
- Nfib (nuclear factor I/B)
- Nkx2-1 (NK2 homeobox 1)
- Nmnat2 (nicotinamide nucleotide adenylyltransferase 2)
- Nr3c1 (nuclear receptor subfamily 3, group C, member 1)
- Nrg1 (neuregulin 1)
- Nubp1 (nucleotide binding protein 1)
- Oga (O-GlcNAcase)
- Olig3 (oligodendrocyte transcription factor 3)
- Pbx3 (pre B cell leukemia homeobox 3)
- Pdgfa (platelet derived growth factor, alpha)
- Pdgfb (platelet derived growth factor subunit B)
- Pdgfra (platelet derived growth factor receptor, alpha polypeptide)
- Pdpn (podoplanin)
- Phf14 (PHD finger protein 14)
- Phox2b (paired-like homeobox 2b)
- Pkdcc (protein kinase domain containing, cytoplasmic)
- Pkhd1 (polycystic kidney and hepatic disease 1)
- Polb (polymerase (DNA directed), beta)
- Pou3f1 (POU domain, class 3, transcription factor 1)
- Prdm16 (PR domain containing 16)
- Ptbp2 (polypyrimidine tract binding protein 2)
- Pth1r (parathyroid hormone 1 receptor)
- Pthlh (parathyroid hormone-like peptide)
- Raf1 (Raf1 proto-oncogene, serine/threonine kinase)
- Ripply2 (ripply transcriptional repressor 2)
- Robo1 (roundabout guidance receptor 1)
- Rspo2 (R-spondin 2)
- Runx2 (runt related transcription factor 2)
- Ryr1 (ryanodine receptor 1, skeletal muscle)
- Sfn (stratifin)
- Sftpb (surfactant associated protein B)
- Skor2 (SKI family transcriptional corepressor 2)
- Slc12a5 (solute carrier family 12, member 5)
- Slc17a6 (solute carrier family 17 (sodium-dependent inorganic phosphate cotransporter), member 6)
- Slc23a2 (solute carrier family 23 (nucleobase transporters), member 2)
- Slc32a1 (solute carrier family 32 (GABA vesicular transporter), member 1)
- Slc5a3 (solute carrier family 5 (inositol transporters), member 3)
- Slc5a7 (solute carrier family 5 (choline transporter), member 7)
- Snap25 (synaptosomal-associated protein 25)
- Snx5 (sorting nexin 5)
- Sox10 (SRY (sex determining region Y)-box 10)
- Sox5 (SRY (sex determining region Y)-box 5)
- Sox6 (SRY (sex determining region Y)-box 6)
- Sp3 (trans-acting transcription factor 3)
- Stim1 (stromal interaction molecule 1)
- Tbce (tubulin-specific chaperone E)
- Tcf21 (transcription factor 21)
- Tcof1 (treacle ribosome biogenesis factor 1)
- Th (tyrosine hydroxylase)
- Tie1 (tyrosine kinase with immunoglobulin-like and EGF-like domains 1)
- Tlx3 (T cell leukemia, homeobox 3)
- Tmtc3 (transmembrane and tetratricopeptide repeat containing 3)
- Top2b (topoisomerase (DNA) II beta)
- Trps1 (transcriptional repressor GATA binding 1)
- Uncx (UNC homeobox)
- Wnt5a (WNT family member 5A)
- Wnt7b (WNT family member 7B)
- Xrcc2 (X-ray repair complementing 2)
- Ybx1 (Y box protein 1)
- Yy1 (YY1 transcription factor)
- Zeb1 (zinc finger E-box binding homeobox 1)
